Organism: Homo sapiens
Source: Harmonizome dataset DGIdb Drug Targets 2026
Set type: drug
Association: protein-drug associations by data aggregation and curation
Measurement: association by data aggregation

Genes (39):
- PRB2 (proline rich protein BstNI subfamily 2)
- PSMB5 (proteasome 20S subunit beta 5)
- PSMD2 (proteasome 26S subunit ubiquitin receptor, non-ATPase 2)
- PSMD1 (proteasome 26S subunit, non-ATPase 1)
- PSMB1 (proteasome 20S subunit beta 1)
- PSMB2 (proteasome 20S subunit beta 2)
- PSMC3 (proteasome 26S subunit, ATPase 3)
- PSMC4 (proteasome 26S subunit, ATPase 4)
- PSMC5 (proteasome 26S subunit, ATPase 5)
- PSMC1 (proteasome 26S subunit, ATPase 1)
- ADRM1 (ADRM1 26S proteasome ubiquitin receptor)
- SEM1 (SEM1 26S proteasome subunit)
- PSMD3 (proteasome 26S subunit, non-ATPase 3)
- PSMC6 (proteasome 26S subunit, ATPase 6)
- PSMD6 (proteasome 26S subunit, non-ATPase 6)
- PSMD8 (proteasome 26S subunit, non-ATPase 8)
- PSMD12 (proteasome 26S subunit, non-ATPase 12)
- PSMD13 (proteasome 26S subunit, non-ATPase 13)
- PSMD11 (proteasome 26S subunit, non-ATPase 11)
- PSMD7 (proteasome 26S subunit, non-ATPase 7)
- PSMA8 (proteasome 20S subunit alpha 8)
- PSMB3 (proteasome 20S subunit beta 3)
- PSMB4 (proteasome 20S subunit beta 4)
- PSMB6 (proteasome 20S subunit beta 6)
- PSMB7 (proteasome 20S subunit beta 7)
- PSMA6 (proteasome 20S subunit alpha 6)
- PSMA5 (proteasome 20S subunit alpha 5)
- PSMB10 (proteasome 20S subunit beta 10)
- PSMA7 (proteasome 20S subunit alpha 7)
- PSMA1 (proteasome 20S subunit alpha 1)
- PSMA3 (proteasome 20S subunit alpha 3)
- PSMA2 (proteasome 20S subunit alpha 2)
- PSMB11 (proteasome subunit beta 11)
- PSMD4 (proteasome 26S subunit ubiquitin receptor, non-ATPase 4)
- PSMA4 (proteasome 20S subunit alpha 4)
- PSMC2 (proteasome 26S subunit, ATPase 2)
- PSMB9 (proteasome 20S subunit beta 9)
- PSMB8 (proteasome 20S subunit beta 8)
- PSMD14 (proteasome 26S subunit, non-ATPase 14)

Gene set: OPROZOMIB
Link: https://dgidb.org/results?searchType=drug&searchTerms=OPROZOMIB
